cellular response to amino acid stimulus
Rattus norvegicus, Gene Ontology annotations

Any process that results in a change in state or activity of a cell (in terms of movement, secretion, enzyme production, gene expression, etc.) as a result of an amino acid stimulus. An amino acid is a carboxylic acids containing one or more amino groups.

Identifier: GO:0071230
Synonyms: cellular response to amino acid
Parent terms: is a response to amino acid; is a cellular response to acid chemical
Child terms with annotated genes: cellular response to methionine (7); cellular response to L-leucine (11); cellular response to phenylalanine (16); cellular response to thyroxine stimulus (3); cellular response to L-arginine (4); cellular response to kainic acid (1); cellular response to L-dopa (1); cellular response to L-glutamine (4); cellular response to L-glutamate (23); cellular response to 3,3',5-triiodo-L-thyronine (9); cellular response to homocysteine (3); cellular response to glycine (12)
Aspect: biological process
Evidence codes: IBA biological aspect of ancestor; IDA direct assay; IEA electronic annotation; IEP expression pattern; IMP mutant phenotype; ISO sequence orthology; ISS sequence or structural similarity

Genes annotated directly (27):
- Ass1 (argininosuccinate synthase 1): involved in, IEP PMID:9893939
- Atp7a (ATPase copper transporting alpha): involved in, IMP PMID:26722473
- Bcl2l2 (Bcl2-like 2): involved in, IEP PMID:11090983
- Capn2 (calpain 2): involved in, IDA PMID:22711986; IEA; ISO
- Ccl5 (C-C motif chemokine ligand 5): involved in, IEP PMID:20560880
- Glra3 (glycine receptor, alpha 3): involved in, IDA PMID:23895467
- Gria1 (glutamate ionotropic receptor AMPA type subunit 1): involved in, IEP PMID:19913087
- Grin2a (glutamate ionotropic receptor NMDA type subunit 2A): involved in, IMP PMID:19154422
- Grin2b (glutamate ionotropic receptor NMDA type subunit 2B): involved in, IEP PMID:20336776
- Hmgcs2 (3-hydroxy-3-methylglutaryl-CoA synthase 2): involved in, IEP PMID:20508999
- Hnrnpab (heterogeneous nuclear ribonucleoprotein A/B): involved in, IEP PMID:21471000
- Hnrnpd (heterogeneous nuclear ribonucleoprotein D): involved in, IEP PMID:16569663
- Hnrnpk (heterogeneous nuclear ribonucleoprotein K): involved in, IEP PMID:24990929
- Hsf1 (heat shock transcription factor 1): involved in, IDA PMID:21512157; IEP PMID:24478344
- Lamtor1 (late endosomal/lysosomal adaptor, MAPK and MTOR activator 1): involved in, IEA; ISS; IBA; ISO
- Lamtor1l1 (late endosomal/lysosomal adaptor, MAPK and MTOR activator 1 like 1): involved in, IEA; ISS; IBA; ISO
- Lamtor2 (late endosomal/lysosomal adaptor, MAPK and MTOR activator 2): involved in, IBA; ISO
- Lamtor3 (late endosomal/lysosomal adaptor, MAPK and MTOR activator 3): involved in, ISS; IBA; IEA; ISO
- Lamtor4 (late endosomal/lysosomal adaptor, MAPK and MTOR activator 4): involved in, IEA; IBA; ISO
- Lamtor5 (late endosomal/lysosomal adaptor, MAPK and MTOR activator 5): involved in, IBA; ISO
- Mir224 (microRNA 224): acts upstream of or within, ISO | involved in, IEA
- Mir342 (microRNA 342): acts upstream of or within, ISO | involved in, IEA
- Mir455 (microRNA 455): acts upstream of or within, ISO | involved in, IEA
- Nsmf (NMDA receptor synaptonuclear signaling and neuronal migration factor): involved in, IDA PMID:18303947
- Rptor (regulatory associated protein of MTOR, complex 1): involved in, IBA; IEA; ISO
- Sh3bp4 (SH3-domain binding protein 4): involved in, ISS; IBA; ISO
- Slc7a5 (solute carrier family 7 member 5): involved in, IEP PMID:9882595

Genes annotated directly: involved in, ISS; ISO (6):
- Cpeb1 (cytoplasmic polyadenylation element binding protein 1)
- Glra1 (glycine receptor, alpha 1)
- Rraga (Ras-related GTP binding A)
- Rragb (Ras-related GTP binding B)
- Slc38a9 (solute carrier family 38, member 9)
- Xbp1 (X-box binding protein 1)

Genes annotated directly: acts upstream of or within, ISO (79):
Mir192, Pdgfd, Mir1224, Col6a1, Mir203, Mir346, Mirlet7d, Mir183, Mir222, Col3a1, Mmp2, Mir365b, Mir99a, Mir194-2, Pdgfra, Mir145, Cebpb, Mir103a2, Col1a2, Mir137, Mir216b, Mirlet7a1, Mir134, Mir103a1, Mir92a1,
Dnmt3b, Mir802, Mir30a, Mir34a, Mir15b, Mir30e, Col1a1, Mir107, Mirlet7f-1os, Mir221, Dnmt1, Mir31, Mir155, Tnf, Mir200c, Ntrk2, Mir382, Mir122, Col4a6, Mir676, Mir130a, Mir214, Mir199a2, Mir101-2, Col5a2,
Mir217, Mirlet7i, Mir451a, Mmp3, Mir429, Mir92a2, Col16a1, Mir708, Mirlet7c-2, Pdgfc, Col4a1, Mir101a, Mirlet7f2, Mir22, Mirlet7a-2, Mir92b, Mirlet7f-1, Mir425, Cdh1, Zeb1, Dnmt3a, Mir151, Mir194-1, Socs1, Mir191,
Mir30d, Mir200b, Bcl2l1, Mir193a

Genes annotated directly: involved in, ISO (13):
- Atp6ap1 (ATPase H+ transporting accessory protein 1)
- Atp6v0c (ATPase H+ transporting V0 subunit C)
- Atp6v0d1 (ATPase H+ transporting V0 subunit D1)
- Atp6v1a (ATPase H+ transporting V1 subunit A)
- Atp6v1e1 (ATPase H+ transporting V1 subunit E1)
- Cpeb4 (cytoplasmic polyadenylation element binding protein 4)
- Egfr (epidermal growth factor receptor)
- Glra2 (glycine receptor, alpha 2)
- Ipo5 (importin 5)
- Lars1 (leucyl-tRNA synthetase 1)
- Mtor (mechanistic target of rapamycin kinase)
- Rbx1 (ring-box 1)
- Spaar (small regulatory polypeptide of amino acid response)

Genes annotated directly: involved in, IEA; ISO (8):
- Atp6v1d (ATPase H+ transporting V1 subunit D)
- Cpeb3 (cytoplasmic polyadenylation element binding protein 3)
- Cul3 (cullin 3)
- Klhl22 (kelch-like family member 22)
- Neurl1 (neuralized E3 ubiquitin protein ligase 1)
- Sesn1 (sestrin 1)
- Sesn2 (sestrin 2)
- Sesn3 (sestrin 3)

Genes annotated directly: involved in, IEA (5):
ENSRNOG00000067105, Mir421, Mir762, Rragc, Rragd

Further genes annotated to more specific terms (77):
Homer2, Grin2d, Camk2b, Gclm, Mapk1, Abcb1a, Reg3b, Ptgs2, Mat2a, Bcl2, Myo5b, Fyn, Mir27a, Gria2, Ep300, Mir154, Ubr1, Baiap2, Myh6, Mir544, Castor1, Dync1h1, Mtr, Stambpl1, Erbb4,
Optn, Agap2, Amigo1, Pnpla3, Prmt1, Nrg1, Epor, Homer3, Ubr2, Fmr1, Hnf1a, Myh7b, Myh7, Pcp4, Cyba, Homer1, Mir23a, Mir667, Mir377, Mfn2, Pla2g4a, Mir496, Mir301a, Mir24-2, Pick1,
Lmnb1, Prkn, Cybb, Bcl11a, Rapgef3, Gria3, Myh13, Cttn, Mir409, Gclc, Six1, Grip1, Shh, Grin3b, Mir24-1, L1cam, Hpca, Samtor, Mir150, Fas, Myh3, Opa1, Myh15, Nfe2l2, Mir487b,
Castor2, Grin1
